# Bell's palsy

Organism: Caenorhabditis elegans
Source: Alliance of Genome Resources disease annotations
Evidence codes: IEA electronic annotation

A facial paralysis resulting from dysfunction in the cranial nerve VII (facial nerve).

Associated genes (5):
- cyn-1 (Peptidyl-prolyl cis-trans isomerase 1): marker via orthology, IEA based on PPIA (Hsa)
- T22F3.12 (Peptidyl-prolyl cis-trans isomerase): marker via orthology, IEA based on PPIA (Hsa)
- cyn-7 (Peptidyl-prolyl cis-trans isomerase 7): marker via orthology, IEA based on PPIA (Hsa)
- cyn-2 (Peptidyl-prolyl cis-trans isomerase 2): marker via orthology, IEA based on PPIA (Hsa)
- cyn-3 (Peptidyl-prolyl cis-trans isomerase 3): marker via orthology, IEA based on PPIA (Hsa)

Identifier: DOID:12506
Synonyms: acute idiopathic facial neuropathy; acute inflammatory facial neuropathy; Bell's (facial) palsy; Bell's Palsies; Bell palsies; Bell palsy
Parent terms: is a facial paralysis; is a syndrome; is a Herpesviridae Infections
